# urogenital system development

Organism: Xenopus laevis
Source: Gene Ontology annotations
Aspect: biological process
Evidence codes: ISS sequence or structural similarity

The process whose specific outcome is the progression of the urogenital system over time, from its formation to the mature structure.

Genes annotated directly (2):
- lhx1.L (LIM homeobox 1 L homeolog): acts upstream of or within, ISS
- pax8.L (paired box 8 L homeolog): acts upstream of or within, ISS

Identifier: GO:0001655
Parent terms: is a system development; is a animal gross anatomical part developmental process
